# decreased protein level during cellular response to glucose starvation

Organism: Schizosaccharomyces pombe
Source: PomBase single-locus phenotype annotations

A cell phenotype observed in the vegetative growth phase of the life cycle in which the amount of protein measured in a cell during a cellular response to glucose starvation is lower than normal. Total protein or a specific protein may be affected.

Genes whose perturbation gives this phenotype (6):
- pap1 (DNA-binding transcription factor, oxidative stress-responsive Pap1/Caf3): pap1delta (deletion, reporter gene assay) PMID:17205051; pap1delta (deletion, reporter gene assay) PMID:19940942; pap1delta (deletion, reporter gene assay) PMID:16258244; 2 more
- rst2 (DNA-binding transcription factor, glucose starvation sensing, Rst2): rst2delta (deletion, Western blot assay) PMID:34086083
- sds23 (protein sds23): sds23delta (deletion, Western blot assay) PMID:25411338
- ssp1 (calcium/calmodulin-dependent (CaMKK) protein kinase Ssp1): ssp1-837 (partial_amino_acid_deletion, Not assayed or wild type, Western blot assay) PMID:25411338
- sty1 (mitogen-activated protein kinase Sty1): sty1-1 (unknown, Not assayed or wild type, reporter gene assay) PMID:8832415
- wis1 (mitogen-activated protein kinase kinase Wis1): wis1-DD (amino_acid_mutation, Not assayed or wild type, microscopy) PMID:26443240; wis1delta (deletion, reporter gene assay) PMID:8832415

Identifier: FYPO:0003650
Synonyms: decreased protein level during cellular response to glucose depletion; decreased protein level during cellular response to glucose deprivation; decreased protein level during cellular response to glucose starvation during vegetative growth; decreased protein level during glucose starvation; reduced protein level during cellular response to glucose starvation
Parent terms: is a decreased protein level during vegetative growth
